Organism: Mus musculus
Source: MSigDB 2026.2.Mm, Mammalian Phenotype Ontology

Members (5):
- Bmal1 (basic helix-loop-helix ARNT like 1)
- Dkk2 (dickkopf WNT signaling pathway inhibitor 2)
- Dstn (destrin)
- Klhl20 (kelch-like 20)
- Krt4 (keratin 4)

Gene set: MP_CORNEA_EPITHELIUM_HYPERPLASIA
increase in the number of normal cells in normal arrangement in the corneal epithelium, typically resulting in increased size
Exact source: MP:0020857
